renal system process
Sus scrofa, Gene Ontology annotations

An organ system process carried out by any of the organs or tissues of the renal system. The renal system maintains fluid balance, and contributes to electrolyte balance, acid/base balance, and disposal of nitrogenous waste products. In humans, the renal system comprises a pair of kidneys, a pair of ureters, urinary bladder, urethra, sphincter muscle and associated blood vessels; in other species, the renal system may comprise related structures (e.g., nephrocytes and malpighian tubules in Drosophila).

Identifier: GO:0003014
Synonyms: excretory system process
Parent terms: is a system process
Child terms with annotated genes: renal system process involved in regulation of systemic arterial blood pressure (1); renal water homeostasis (5); renal sodium ion transport (7); renal water transport (3); regulation of urine volume (5); micturition (4); renal absorption (20); renal filtration (10); renal tubular secretion (7)
Aspect: biological process
Evidence codes: IBA biological aspect of ancestor; IEA electronic annotation; TAS traceable author statement

Genes annotated directly (4):
- AGT (angiotensinogen): involved in, IEA
- CLCN5 (chloride voltage-gated channel 5): involved in, IBA; IEA
- MIOX (myo-inositol oxygenase): involved in, TAS PMID:11716759
- PRKRIP1 (PRKR interacting protein 1): involved in, IEA

Further genes annotated to more specific terms (43):
- ADM5 (adrenomedullin 5 (putative))
- BDKRB1 (bradykinin receptor B1)
- MYO1E (myosin IE)
- AMN (amnion associated transmembrane protein)
- EDNRA (endothelin receptor type A)
- HAS2 (hyaluronan synthase 2)
- PRKACA (protein kinase cAMP-activated catalytic subunit alpha)
- PTH1R (parathyroid hormone 1 receptor)
- ADM2 (adrenomedullin 2)
- ABCG2A (ATP binding cassette subfamily G member 2A)
- SCN11A (sodium voltage-gated channel alpha subunit 11)
- KIRREL1 (kirre like nephrin family adhesion molecule 1)
- PTH (parathyroid hormone)
- WNK4 (WNK lysine deficient protein kinase 4)
- SLC12A3 (solute carrier family 12 member 3)
- KCNQ1 (potassium voltage-gated channel subfamily Q member 1)
- WFS1 (wolframin ER transmembrane glycoprotein)
- EDNRB (endothelin receptor type B)
- AQP1 (aquaporin 1)
- GNAS (GNAS complex locus)
- TBC1D8B (TBC1 domain family member 8B)
- TRPV5 (transient receptor potential cation channel subfamily V member 5)
- LOC102159834 (sodium/glucose cotransporter 1)
- ITGA3 (integrin subunit alpha 3)
- SLC5A4 (solute carrier family 5 member 4)
- A0A900QS94
- AQP2 (aquaporin 2)
- CLN3 (CLN3 lysosomal/endosomal transmembrane protein, battenin)
- SLC5A1 (solute carrier family 5 member 1)
- SULF1 (sulfatase 1)
- SLC5A2 (solute carrier family 5 member 2)
- WNK3 (WNK lysine deficient protein kinase 3)
- CD34 (CD34 molecule)
- CHRNA3 (cholinergic receptor nicotinic alpha 3 subunit)
- ATP6V0A4 (ATPase H+ transporting V0 subunit a4)
- JCHAIN (joining chain of multimeric IgA and IgM)
- EDN1 (endothelin 1)
- PGR (progesterone receptor)
- SULF2 (sulfatase 2)
- CLDN16 (claudin 16)
- AVPR2 (vasopressin receptor 2)
- SLC22A6 (solute carrier family 22 member 6)
- ADM (adrenomedullin)
